Organism: Homo sapiens
Source: Harmonizome dataset GO Biological Process Annotations 2015 (part 2 of 2)
Set type: biological process

Genes, continued:
ZNF350, MPHOSPH8, DTD2, ALK, IARS1, MTERF4, IRX3, PAX4, ZNF140, ZNF628, AR, ZNF367, PRDM10, BHLHE22, ITCH, TRIM14, ZNF621, HAND1, GABPA, AAMDC, PDE8A, MEN1, DDX41, ATP8B1, SMARCB1,
TIMELESS, GATA5, MMP14, KHDRBS3, RAX2, ZNF781, RORC, TFEB, AGO4, DMRTA1, JDP2, RNF41, ZNF793, ZNF81, ZNF462, MLLT11, GTPBP4, HBP1, RNF168, ZNF225, TRIM71, DDI2, CRYM, FHOD1, NR4A3,
ICMT, AKR1C3, HUS1, IL16, KLF13, PALM, WASL, ZNF580, NFAM1, MDM2, HRH1, PHF14, JAK2, SCX, NIF3L1, ZPR1, NTRK3, UBTF, ZNF227, PPRC1, ZNF699, NLRC4, RGCC, TAF1D, CELSR2,
ZNF554, SSRP1, CHURC1, ZNF841, ZMYND8, POU4F3, TIPIN, MED8, BCL2L12, IL21, THRB, DHX36, EDA, WNT3A, DDAH2, ZNF157, CLU, GABPB1, VHL, PGR, BCL9L, ZBTB45, NSD2, WWTR1, UBN2,
ZNF449, CELA1, GLA, COL1A1, TBL1XR1, CMKLR1, F2, TP53BP1, YLPM1, ZNF337, RNF8, COMMD1, MAS1, MAPKAPK5, MTERF3, FEZF2, CPEB2, ZNF607, FOXP4, PLA2G6, DLX2, DNMT3B, IKBKB, UQCC1, USP21,
LRP8, CCL19, PIWIL3, EIF3H, ZBTB12, NBN, SAFB2, MAFA, PYM1, SNW1, PKIA, PSRC1, APBB1, ZNF251, TRAF7, OLIG3, ZNF823, HOXD8, TPR, BRD7, MESP1, TGS1, ZNF576, IL23A, NOTCH3,
MKNK1, SLC51B, HES3, GNMT, IL27, SESN2, HMG20A, HTR4, SMARCAL1, STING1, FZD4, SCAND3, RRM2, MYT1L, TGFBR1, SFTPD, ASH2L, TNIP2, MLIP, LIN28A, MC2R, PRDM16, GMEB2, SUCO, SKIC8,
CTNNBIP1, ZSCAN25, POLR2I, GRB10, OPRM1, ZNF316, DACH2, ZMYND11, HACE1, POLR2F, ZNF644, NPAS2, BRWD3, SIX1, INSR, KLF9, FZD1, NKX2-1, CDC73, TFAP2A, HHATL, POU3F3, ZNF510, ZSCAN23, TCEAL7,
PFDN5, CCL2, SUPT4H1, LPIN2, HEY1, TAF6L, HOXA2, ZNF506, BTK, TAAR2, RELN, SOX6, RBPJL, OR7D2, FIGLA, TDP2, ZNF181, TNFRSF11A, PHF5A, ENG, STAR, ZNF507, HOXB9, MBD3L3, COMMD4,
CREG1, ARID5A, ZNF366, SERPINE1, ASCC2, ARRB2, TNRC6A, ITM2B, MAPK12, TIRAP, DUSP1, MED15, TRAP1, ITGA6, BMP4, NEUROG1, DNMT3A, CSRP3, GATA2, CIDEC, ZNF732, MCTS1, CNOT8, DDN, TEAD4,
ZNF540, TBX5, FOXJ3, ZNF45, CD28, AGRN, CYP7A1, SAMD11, DDX17, RBM4, ZNF501, LOXL3, NR3C2, SKOR1, MSTN, HNRNPK, ZNF721, POU6F1, MEOX2, ZNF419, CREBL2, CCNA1, SP140L, ZNF711, MXD3,
RIPK1, KDM3A, NFKBIL1, YWHAH, XRCC5, ZNF18, TCF3, SFMBT2, ADAM8, ZNF662, CHRDL1, RFXANK, PPP1R15A, DDR2, ACAD8, SENP1, ELF2, ZNF687, NONO, NFYB, ZNF512B, OSTN, ZNF133, CCAR1, EPAS1,
ZKSCAN5, KLHL31, ZNF594, OPRD1, PKN2, FLNA, PRKCB, TNKS, SMO, ZNF689, JMJD1C, ZNF596, TONSL, NFKBIA, MAPK11, TICRR, ZNF613, PPM1A, REXO4, CERS1, ATF4, NUFIP1, GRHL2, HSD17B13, CTBP2,
PHB1, SLC18A2, PURB, SRFBP1, TINF2, PLAG1, BTF3, FADD, PIM1, ABT1, TSPO, ZSCAN5B, PSPC1, POU2F2, FZD8, SFSWAP, HBE1, HDAC3, ZEB2, VAX2, KCNIP3, DVL3, MORF4L2, CCNK, ANKRA2,
F2R, LTB4R2, GCK, ZNF610, UPF1, CSRNP1, ZKSCAN2, DPF1, ZNF768, ADIPOQ, RPS6KA5, ETV7, CCNT1, PIWIL2, GUCA2B, HSF5, ATF2, FOXF1, TGFBRAP1, NR1D1, CNOT7, ATF1, ECD, PRDM15, SP100,
HIF1AN, SHH, TBP, ADCY7, ZNF740, ZNF527, SF1, SSX7, AARS1, ZSCAN20, POU2F3, MED29, BTAF1, DMRT3, TP53, APOA1, TRIM37, ELOA2, DRAP1, SETD1A, ANG, CCNQ, AHCTF1, GTF2A1, ZNF526,
DRGX, BHLHE40, POU2AF1, ZNF675, PARK7, ZNF600, ZNF395, MEIS2, TFCP2, ZBTB40, WNT11, MBTD1, AGO2, TFAP2B, SDHAF3, RPS14, EGLN3, FOXM1, IRX4, GATA4, KLF16, GBX1, ZNF284, CCNA2, NTRK1,
RNASEL, GABBR1, ERCC6, CDH1, EAF1, ZNF333, RCBTB1, COMMD3, CBFA2T3, ZNF808, IRF2, FZD2, CHUK, RIPPLY1, SAP30BP, EIF3M, E2F6, SCML4, ZNF70, AFF3, STK11, OTULIN, NOTCH2, UTP15, PCGF2,
ISL2, ZNF17, ITGA2, FOXJ1, CUX1, ZNF488, DGKQ, MITF, MCF2L, XPO1, MEIS3, ZRANB2, ACER2, ZNF43, GRM7, GLI2, ZNF655, GIGYF2, RARB, AKAP5, POU5F1, ZNF442, ASXL2, MTERF1, ARRB1,
TARBP2, ZBTB8A, HINT1, LTB, HIVEP3, ZNF282, N4BP2L2, PPP1R3G, ENPP1, SUMO1, ONECUT3, PRG4, FOXB2, ZMIZ2, TAF6, KAT6B, BMP2, TULP3, PAX6, MTOR, LEUTX, DAPK1, LBH, MICAL2, TICAM1,
TAX1BP1, MEF2C, TRIM34, FOXQ1, ARHGEF2, ZNF546, ZBED6, HTR1B, FGF9, SIN3A, GATA3, ZNF883, PKD2, RUVBL2, ZNF273, HINFP, RHOH, KDM1A, NKAP, H2AZ1, ZNF90, ZNF518B, HJV, FOXI3, ZNF705D,
EDA2R, ACADVL, PRICKLE1, TAAR5, TFDP2, PER3, HNRNPD, ZNF491, CRX, ROR2, DCAF1, ZNF473, ZNF41, ZNF735, ZNF436, HLTF, ZBTB7B, SUZ12, PYDC1, FBXW7, GFPT1, NFKBIZ, IRX1, ZNF536, CSNK2A2,
NMI, HIPK2, HEXB, ZBTB37, TSFM, TNF, ZNF331, ALX4, CCR7, PARP15, SPIC, ZFP69B, ANXA4, FZD6, HMGA2, RTRAF, CCDC59, HMGN1, CHRM4, NOC2L, CSDE1, ARID1A, TCF15, NRF1, RHOQ,
CTH, INO80D, TAL2, TRIB1, GUCA1B, SALL4, SOHLH1, HDAC11, CHAF1B, AHI1, RGS2, NLRC3, ZNF618, PTH, ELOA3BP, CBX8, IL25, PPP3CB, SOST, CDK5RAP2, ZNF169, CHRM2, TAF5L, TRIM11, CNOT1,
EMSY, AKAP17A, MYCBP2, ZIC2, ZNF626, DUX4L4, ACO1, ACTN1, IL1B, IGFBP7, P2RY11, SOX12, CTC1, RHOG, NOD2, SPEN, NGDN, DLX1, SND1, NKX2-2, MTDH, FSHB, LBP, ZHX2, KLF2,
POLR3F, CCL5, ZNF426, NOG, SFMBT1, NR4A1, STAT6, SSU72, VEZF1, NDN, SECISBP2, ZNF567, CDCA7L, PSMA6, CEBPD, NF1, OLIG1, RORA, HELZ2, POU5F2, ZNF229, LTF, ZNF629, NRL, NR6A1,
LSM14A, INS, NRIP1, MNX1, HDAC9, ANHX, SELENOT, ARID2, TLX1, PRDM2, PRDM12, PICALM, GLI3, LRRFIP1, APOC3, FHL5, CTNND1, ZNF619, CHRM1, RBBP8, POLR3C, ELF1, CPEB3, KLF4, ADNP,
ZNF528, APOC1, LPIN3, RAF1, ZNF233, ZNF677, SRSF2, HMGB1, FOXN3, POU5F1B, RIPK3, TAF7, ZBTB49, TAAR6, PPARA, PLEK, SOX5, ZFP3, DNAJA3, HOXD11, SP7, LEO1, USP22, EIF3B, DRD4,
ZBTB4, MARCHF8, COA3, APBB3, KLF6, MYT1, RPS6KA3, NCOA1, HR, NAT14, HIVEP2, ZNF705G, HOXA13, EED, YWHAB, EPM2AIP1, BRD9, ZFPM2, SKOR2, ZNF827, NR2E3, TRADD, SOAT1, ESR1, RPS6KA1,
RNF14, ABL1, FOXJ2, AGXT2, IFNW1, CDK12, ANXA3, PITX2, CAMK4, RHOXF2B, IARS2, TGIF2LY, MED18, ZNF429, ZNF154, DDX20, PAIP2B, BMP5, HHEX, KAT8, PAXBP1, FOXA1, EREG, ZNF846, BRDT,
AEBP1, INSL3, NPR1, NCOA6, LMO1, UBE2L3, EGLN2, ZBTB22, TGFBR3, MYCL, SP2, SOX1, ZNF232, SMURF1, TADA3, SIM1, TRIP11, IRF6, PADI4, MIXL1, GPER1, PNRC2, SIRT2, YBX3, DUSP26,
TWIST1, MET, ZNF700, CCNC, THBS1, ZFP36, MYC, BTG2, CCN1, TIMP2, CYTL1, NEUROG3, PSMC3IP, EIF2B3, CEBPA, ACADL, AIF1, CAP2, EDNRB, GLMN, EAPP, E4F1, IRF8, ATOH8, TWSG1,
EZH2, ZNHIT3, EWSR1, PHF12, PTGES2, ZNF705A, BACH1, RAX, CALCA, HIF3A, POLDIP3, ZNF334, TRPS1, MED30, DTD1, MAPK15, LIN28B, ZNF729, CARM1, CDYL, WDTC1, SIN3B, ELP5, NEUROD2, DLL1,
POU3F2, ZNF773, PHF6, ISX, EBF1, EIF3L, APOA5, ZNF529, AFAP1L2, MYOG, ADRB3, PLCB1, ELOF1, RAD21, PPM1F, TAF8, ZNF3, CIRSR, ZNF460, ZEB1, EIF5AL1, ILK, PDS5A, CHD2, PRKCA,
MSX1, PAX1, FGFR3, CYP1B1, BRD4, DAB2, EIF4B, CDK7, CDAN1, LARS1, ENC1, NFATC1, CYLD, ZNF142, CBY1, EYA1, PF4, COPRS, SATB1, FSTL1, IWS1, ZNF582, MC3R, VPS25, QKI,
ZNF224, ZNF354B, NOSTRIN, WDR5, BANK1, ZNF493, ZNF317, EP300, APBB2, HCK, SNAI2, MYSM1, WNT2, ENY2, IMP3, SGF29, CHRD, HOXD4, NKX6-2, MLLT1, RBBP5, ZNF765, KDM5B, ZNF568, HOXC5,
BIRC2, ZNF200, ZNF79, ZBTB7A, INHBB, PDK4, PKIG, ING2, CREB3, HMX1, TTF1, ZBTB35, EGR3, DNM2, ZNF132, ZFP2, HOXB1, TRIM16, KLF12, HIC1, IFNA14, CTDSP1, ZBTB24, TCEAL2, SETDB2,
TLR6, CDT1, DNAJC2, ARGFX, ZNF571, ZNF638, LRP6, PAX2, DMRTB1, SCYL1, GFI1, PRNP, SAP30L, SMARCC2, TBX19, MLLT3, FAM120B, AIM2, MED22, ZBTB34, CDK5, TAF1C, ZNF709, ZNF208, VIP,
ZNF221, GIPR, TBX1, KLF17, RAN, SETSIP, SOX3, OSM, SCRT1, APOA2, GLIS3, ZRANB3, ZNHIT1, WNT6, TDG, NR2C2, URI1, TOX4, IFNA5, LHX9, ZNF250, PTCD3, LYL1, SOX21, SALL1,
TRIM62, RAB27A, CCNL1, RCOR2, DSCC1, ZNF786, CEP290, ZNF780B, ZNF530, ACTN4, ZNF362, CBFB, DHCR7, HOXA4, RNF10, BATF, CREBZF, NGF, CAVIN4, MAGED1, HES5, ZNF441, NEUROG2, MAP2K3, TDRD3,
EEF1D, FUS, TGFB1I1, ARID5B, SUDS3, JMY, DYRK2, MEF2A, ZNF44, TRAK1, ZNF710, DAB2IP, ZNF787, CHMP1A, MED17, SPATA24, TERF1, TAAR8, EIF3CL, CACNA1A, WNT4, ZNF99, TNFSF11, MED4, ZFPM1,
COMMD9, NACA, C1QTNF2, F2RL1, APLP1, ORC2, NFE2, ZNF408, BEX1, CRHR1, MAPK1, TULP4, CHD6, VPS36, TTC21B, HP1BP3, ZNF114, ANKRD1, PBX2, ADNP2, ZNF418, VEGFA, RFX5, ADORA2A, ING3,
RBMS3, CGGBP1, ITGAV, MED24, EBF4, HMGXB4, GDF1, MKX, HOXB7, TARBP1, ZNF256, ZNF28, GDF9, MED10, ABCA2, POLR2C, ZSCAN2, TCEAL8, EYA2, USP13, MAVS, TLR4, SRSF1, MAP3K9, POU6F2,
PRDM8, BPTF, ZNF747, IL6, RUNDC3A, WNT7A, HEXIM2, ELP6, SNX6, IL26, DUXA, ZSCAN4, ZNF143, SCML1, BIRC5, ZNF799, SREBF2, LIG3, ZNF135, ZNF385A, ETV3, CDK11B, DUX1, CHCHD3, TOX2,
XBP1, UHMK1, ESF1, DKK3, PRMT5, ZFP82, IKZF5, SIX2, SMAD4, PCNA, APOBEC1, TRAF3, DBX1, EIF2AK2, NKX2-3, TSHZ2, NR0B1, CHP2, ZBTB5, ASCL3, CHD5, CDC6, INSIG1, ZNF737, FOXD2,
UBE2N, UBE2D2, GSTP1, ACSL3, ZNF263, KDM4B, ABLIM2, ITGB3BP, PAK3, ELL3, ZNF524, PCGF1, TNP1, GPBP1, S1PR1, FZD5, SETX, STAT5B, ZSCAN1, TAAR1, CARD9, ETV1, ZNF684, ETS1, LPIN1,
MDFI, CASC3, HIF1A, NSD3, IGF2, HIRA, RNF139, DMAP1, PRAMEF16, ZNF141, ACTN2, CALCOCO1, CENPB, ACVR1, CASP8AP2, ZNF91, EEF2, MED12, BCLAF1, BACH2, EGR1, RERE, RPL38, PROX1, ZHX3,
MAP3K2, ZSCAN29, ACTL6A, ACVR2A, CDK8, CEBPE, ZSCAN31, MEAF6, PUS1, RAMP1, NKX2-4, NR2C1, MT3, UBE3A, FOXP3, ATF3, ZNF85, ZNF714, XRN2, NKX1-2, MAPK8IP1, AVPR1A, HES7, ZNF782, RIPPLY3,
STRN3, UPF3A, UBP1, HNRNPDL, HOXD12, NELFA, RPS6KA4, ZNF593, RRN3, ZNF417, VSIR, SEMA4D, KDM4C, HAT1, ARMCX3, RNF2, NCOR2, KDM4D, LIF, GATAD1, CELF4, PUM1, CRY2, SIRT4, FASLG,
TFAP2C, HELT, DACT1, TCP10L, ERN2, DDRGK1, ONECUT1, TAF7L, ZNF236, TXN, ZBTB39, ELOA3DP, PARM1, TLE3, PTPRK, HOXA5, LMX1A, ESR2, PELP1, CNOT2, ZNF800, TNFSF4, ANKRD42, SKI, CRABP2,
MAP2K1, NRBF2, NR0B2, CDKN1B, BHLHE41, ZNF397, CREB3L2, KANK2, DAPK3, NFE2L2, ZNF521, TMEM229A, OVOL1, HFE, IL12B, SLTM, HDGF, DPF3, TRAF6, NLRC5, ABLIM1, USP9X, PHF20, ZFP42, SUPT20H,
VOPP1, SRSF10, HOXA6, PPARGC1B, ATAD2, PRKD2, EEFSEC, MAEL, MTIF2, HAND2, RFX4, FCN3, IREB2, CTNND2, ZNF736, TMPO, CCAR2, DUSP22, ASF1A, HEXIM1, SOX2, PAIP2, NUP62, FUBP3, IFNA4,
ZNF311, ANP32A, SCML2, LARP4B, TLE1, NSUN4, MTERF2, E2F8, SP3, ZNF821, NEUROD1, PKNOX2, CAMKK2, ORMDL1, UNCX, BNC2, RXRG, NCK2, MBD1, ZNF485, ZNF749, MEGF8, EIF3J, GTF2H3, ZNF497,
LARS2, HABP4, PAX3, EIF3I, RARG, NEURL1, HBZ, ZBTB42, TSG101, EAF2, AKIRIN2, SUV39H2, KDR, PITX3, SERTAD1, NPM1, NPM2, BANP, CAMK1, ZNF814, SUPT5H, FOXN4, PKN1, ANKRD30A, ZNF14,
PSMD10, TOM1L1, INHA, IFNA16, SRC, ZNF75D, PPP1R3B, HMG20B, CAMTA1, EPCAM, IFI16, ING4, MUSK, LIMS1, SLIRP, POU3F1, MED28, EDN1, IL11, PREB, ZNF620, POU4F1, ZNF121, FFAR3, ZNF33A,
ENPP7, CCL3, SPAG8, ZNF585A, GFI1B, TET1, ZNF260, IRF7, BNC1, NFIX, ZBTB41, AURKB, FEV, INSM1, ZNF641, PARP1, RHOXF2, ZNF812P, MYBL2, IRAK1, EIF2B2, JUNB, CHD9, ZNF454, ZNF292,
CGA, ZNF573, GNAI3, ZNF880, KIT, HSPA5, ZKSCAN1, DLX5, NFKB1, RBBP7, PKHD1, CAND1, NFE2L3, GSC2, ZNF80, ZNF23, ILF2, ZFP37, IFNL1, SUPT20HL2, BHLHA9, CDK1, NEDD4, TAF1, ZNF296,
BMAL2, EIF3G, SETD7, CIAO1, CREB1, GON4L, ANXA1, TFEC, ZNF587B, ALX3, EDNRA, PTPN14, L3MBTL4, ZNF12, GRM8, ENO1, ICE2, TNFRSF8, TBXT, MED27, PIM2, CASK, IRF5, EYA4, ZNF219,
SALL3, FGF10, ATF7, DEDD, GTF2F1, E2F7, RUVBL1, ZNF24, MDK, EIF2B5, NKX3-2, ZNF718, EVX2, NEDD8, PPP1R3D, ZXDC, ARL2BP, ZNF763, PTK2B, DNA2, PCID2, ZNF445, ZNF287, ZGPAT, ZNF214,
TCF25, NOX1, HOXC10, ZNF875, ZNF565, NFATC2, NHERF4, FHIT, ZNF630, AMH, POLR2E, ZNF701, CSRNP2, YY1AP1, ZNF772, SQSTM1, ERCC3, DLX6, ZMIZ1, IGBP1, ZNF319, ZBTB1, ZNF589, SPDEF, CIC,
PRMT2, SNAPC3, LSM14B, MAFK, TBL1X, ZNF461, HTATSF1, ORMDL2, PPP3CA, MZB1, FOXD4L6, ZNF865, LEF1, HOXA9, GPR52, SLC11A1, FOXE1, EGR2, ECSIT, MYBBP1A, CLK2, IFT57, CTDP1, TBX15, ZNF98,
ZNF326, ZNF562, SMYD2, DDX1, DNAJC1, PIAS4, SSX1, ECM1, TSHZ1, BCL9, GUCY1A1, PRRX1, HOXD3, HIPK3, NFATC4, ZNF25, ZNF784, KMT5A, EIF4G1, ZNF384, KDM2B, SOX8, NCOA4, MAPK3, NR4A2,
EGLN1, SRCAP, CHRM5, RHEBL1, HCFC2, TAB1, PDHX, PKNOX1, BDP1, CAT, TRIM26, KMT5B, TEAD1, ZP3, LRP5, FST, NEK4, RYR2, PFN1, ZSCAN22, PEX14, KMT2C, TASP1, FITM2, HOXD1,
ERF, NR2F1, AEBP2, NFAT5, CAND2, BATF2, LUM, INO80E, HDAC8, SALL2, LEPR, ZNF175, BARHL2, MSRB2, CYP27B1, ZNF544, CCNT2, TSC22D2, PDK1, HOMEZ, KHSRP, ELL, ZNF770, FOXF2, HPN,
TLR2, SMARCAD1, MAP3K7, ZNF165, ATF6B, FOXK2, CITED2, TSC22D4, DNAJB5, RELB, ZNF277, ZNF552, SOX15, PAF1, NOL11, ZNF467, SNAPC1, ZNF750, MED21, CHEK1, ZFP28, NCOA2, PSEN1, MRGBP, NPR3,
ZNF443, KMT5C, NANOS1, MED11, ZBTB11, P2RX4, ETV2, ELOA, RASL11A, EIF3E, IKZF3, SARNP, IRX2, SP8, SMARCD3, PTGS2, TAF4B, TAF10, ZC3H12A, AIRE, KAT7, CALCR, SERP1, DCC, ELK1,
MAPK14, CCND1, RELA, NR1H2, ZBTB38, TCEAL5, MSL3, CUL2, HTR2B, TAB3, TSC1, ZNF275, TSSK4, HEYL, ZNF32, ZNF444, NCBP1, ZNF398, ZNF791, DEK, TAF4, MEF2D, TAF9B, FOXO4, HIP1,
GUCY1A2, NKX2-8, APOE, PPARG, DMRTC2, RRP8, UBC, ZNF77, ZFP36L2, MYOD1, PHF1, E2F4, ZBTB44, USP7, ISL1, ZNF10, ZNF84, RPTOR, GTF2I, ZNF354A, SUV39H1, ZNF789, IRF2BPL, TERF2, FCER2,
ZNF341, PSMD9, EIF4G3, MAF1, IL9, SIAH2, MAP3K10, KAT2B, EIF4A3, HNF1A, PRDX3, ATXN2, IRF9, IGFBP5, KRAS, OLIG2, AHR, JAG1, ZNF790, UXT, RING1, ZNF425, PEX2, DMTF1, GDF2,
CDK9, HOXC6, GCFC2, ZNF410, ZFYVE16, JARID2, PERM1, PRKAR1A, ZNF76, ARHGAP22, JUP, SPZ1, VSX2, DPY30, ZNF850, TFE3, GATA1, CER1, TLE6, PRKAB2, PATL2, RFX1, HOXB6, UTF1, MYO6,
IRS1, PASK, ZNF160, NPFFR2, IRF2BP2, EDF1, POU3F4, USP16, RNF128, PINX1, PPP2CA, FGF21, ABCG1, ADIRF, NFX1, ZNF34, PDGFB, ID4, CREM, PRKCD, TFAP4, HTR2A, TCEA3, ZNF792, APOC2,
RYBP, NAB1, MYF5, WWOX, KPNA6, CD80, COMMD6, LHX4, ABRA, ZNF124, SEC24A, MAPK7, SMARCA2, PLPP3, INO80, OTP, JAK3, SATB2, INHBA, RPS4X, TRIM5, SLC30A9, ZNF560, DBX2, S100A8,
ZNF471, EIF3K, ZNF184, PUF60, CSF2, GATC, ACR, EID2B, SETDB1, ZNF777, WRAP53, EHMT2, DTX1, EBF3, TLE2, ZNF764, TRIM52, THOC5, FOXD4, NOX4, GTF2H1, CCNH, TBPL1, MED20, ZNF345,
HDAC2, FGF8, GLI4, EGFR, DHFR, BMPR1B, ZNF207, CDX1, AMELX, TRIP6, NUCLEOLIN, GMEB1, TUT4, EIF4H, TARDBP, VGLL4, NCOA3, SIRT7, RIGI, POLR2H, TNFSF8, ZNF680, PPP4R3B, RHOXF1, PRG3,
TWIST2, NAA16, ZNF766, BAZ1A, CNOT11, PQBP1, HOXA11, ZFP92, RBL2, STC2, PCGF5, PPP4R3A, LHCGR, RAC1, PTOV1, PHF8, YBX1, FOSL1, SUPT7L, PRAMEF22, EN1, ASF1B, TRIM22, HMGA1, TCEAL1,
ADCYAP1, ZNF646, GRIP1, RXRB, ZNF572, MEOX1, OXER1, DLL4, SMYD1, ZKSCAN4, PRDM7, CDKN1A, IFITM3, TNFAIP3, ABCA7, KHDRBS2, ZNF217, TAF5, MRPL12, GLP1R, TRIM29, PSTK, PBX3, NFKBID, ZNF438,
DEDD2, ZNF215, NPAS4, ZNF329, ZGLP1, ZNF213, THAP1, GCHFR, PROP1, ZNF614, ZNF716, RNF141, ADORA2B, CDK5R1, EIF2B4

Gene set: regulation of biosynthetic process
Any process that modulates the frequency, rate or extent of the chemical reactions and pathways resulting in the formation of substances. (Gene Ontology, GO_0009889)
Link: http://amigo.geneontology.org/amigo/term/GO:0009889
